OLFM4 (Homo sapiens): relations recorded in MSigDB transcription factor motif sets

OLFM4 has its expression controlled by FOXO4; HNF1A; KAT2B; LEF1; LHX3; NFIL3; PAX6; POU1F1; STAT1; VSX1.